autosomal dominant nonsyndromic deafness 6
Rattus norvegicus, Rat Genome Database disease ontology annotations

An autosomal dominant nonsyndromic deafness that is characterized by prelingual onset and low frequency progressive hearing loss and has material basis in mutation in the WFS1 gene on chromosome 4p16.

Identifier: DOID:0110584
Synonyms: autosomal dominant deafness 6; AUTOSOMAL DOMINANT NONSYNDROMIC HEARING LOSS 6; Deafness, Autosomal Dominant 14; Deafness, Autosomal Dominant 38; DFNA14; DFNA38
Parent terms: is a autosomal dominant nonsyndromic deafness
Evidence codes: ISO sequence orthology

Genes annotated directly (1):
- Wfs1 (wolframin ER transmembrane glycoprotein): ISO from CTD; ISO from OMIM; ISO from ClinVar PMID:10521293
